# poly(A) binding

Organism: Bos taurus
Source: Gene Ontology annotations
Aspect: molecular function
Evidence codes: IBA biological aspect of ancestor; IEA electronic annotation; ISS sequence or structural similarity

Binding to a sequence of adenylyl residues in an RNA molecule, such as the poly(A) tail, a sequence of adenylyl residues at the 3' end of eukaryotic mRNA.

Genes annotated directly (8):
- EIF4A3 (eukaryotic translation initiation factor 4A3): enables, IEA
- DDX1 (DEAD-box helicase 1): enables, ISS
- ZC3H14 (zinc finger CCCH-type containing 14): enables, IEA; ISS; IBA
- LARP4 (La ribonucleoprotein 4): enables, IEA
- PPIE (peptidylprolyl isomerase E): enables, ISS
- PABPN1L (PABPN1 like, cytoplasmic): enables, IBA; IEA
- PABPC1 (poly(A) binding protein cytoplasmic 1): enables, IBA; IEA
- ELAVL4 (ELAV like RNA binding protein 4): enables, IEA

Genes annotated directly: enables, IBA (9):
RBMS1 PABPN1 RBMS2 PABPC5 PAN3 RBMS3 PABPC4L KHDRBS2 A0A3Q1MGV5

Identifier: GO:0008143
Synonyms: poly(A) binding, within an RNA molecule; poly(rA) binding; poly-A binding; polyadenylate binding
Parent terms: is a poly-purine tract binding
